Organism: Sus scrofa
Source: Gene Ontology annotations
Aspect: biological process
Evidence codes: IBA biological aspect of ancestor; IEA electronic annotation

Genes annotated directly (4):
- HSPD1 (heat shock protein family D (Hsp60) member 1): involved in, IEA
- FBXO38 (F-box protein 38): involved in, IBA; IEA
- KLHL22 (kelch like family member 22): involved in, IEA
- PRKAA1 (protein kinase AMP-activated catalytic subunit alpha 1): involved in, IEA

Further genes annotated to more specific terms (1):
- SLC22A13 (solute carrier family 22 member 13)

GO term: positive regulation of T cell mediated immune response to tumor cell
Any process that activates or increases the frequency, rate, or extent of a T cell mediated immune response to tumor cell.
Identifier: GO:0002842
Synonyms: positive regulation of T cell mediated immune response to tumour cell; positive regulation of T lymphocyte mediated immune response to tumor cell; positive regulation of T-cell mediated immune response to tumor cell; positive regulation of T-lymphocyte mediated immune response to tumor cell; up regulation of T cell mediated immune response to tumor cell; up-regulation of T cell mediated immune response to tumor cell
Parent terms: is a positive regulation of T cell mediated immunity; is a positive regulation of immune response to tumor cell; is a regulation of T cell mediated immune response to tumor cell
Regulates: positively regulates T cell mediated immune response to tumor cell
Child terms with annotated genes: positive regulation of T cell mediated cytotoxicity directed against tumor cell target (1)
